Relations of Homo sapiens NKX2-1 in MSigDB transcription factor motif sets, through Pathway Commons

NKX2-1 controls expression of ABLIM1; ACIN1; ACTMAP; ADAMTS5; ADCY6; ADCYAP1; ADD3; ADGRB2; ADIPOQ; ADNP; AEBP2; AFAP1; AGO1; AK9; AKAP9; ALG12; AMIGO3; AMTN; ANAPC10; ANGPT1; AP4S1; AQP4; AQP4-AS1; ARFGEF1; ARHGEF11.
NKX2-1 controls expression of ARL4C; ARX; ASB2; ASIC1; ASIC2; ASIC4; ATN1; ATP10B; ATP8B2; B3GAT3; B3GNT6; BABAM2; BCL2; BLCAP; BMI1; BMP1; BMP10; BMP2; BMP4; BNC2; BPIFB6; BRD2; BRMS1; C14orf119; C15orf32.
NKX2-1 controls expression of C6orf15; C6orf62; CACNA2D3; CACNG2; CAP1; CAPSL; CAVIN1; CCDC107; CCDC24; CCNG2; CCR9; CD101; CD248; CDC42EP3; CDCA7L; CDH6; CDIN1; CDK2AP1; CDK5; CDX2; CDX4; CEP120; CFL2; CHD4; CHRDL1.
NKX2-1 controls expression of CITED1; CLC; CLCN6; CLDN1; CLDN15; CLMN; CLUH; CMTM4; CNIH2; CNNM2; CNOT2; CNOT7; CNTN1; CNTN6; COL5A3; COLCA1; CORO1A; CPEB4; CPNE1; CREB1; CRELD2; CRH; CRK; CRTAC1; CRY1.
NKX2-1 controls expression of CSMD3; CYTH3; DAB2IP; DACH2; DCTN1; DDB1; DENND2D; DLC1; DLGAP4; DLK1; DLK2; DLX1; DMD; DMP1; DOCK7; DRD2; DSC3; DSG1; DUSP14; DYRK3; EGF; EGFR; EIF2AK3; EIF4E; ELAVL4.
NKX2-1 controls expression of ELF4; ELK4; EMCN; EMSY; EPB41L4B; ERH; ERN1; ESR1; ETV1; EYA1; EZH2; FAM167B; FAM193B; FAM83H; FBXL19; FBXW4; FERD3L; FEZF2; FGF17; FGF20; FIP1L1; FLT1; FN1; FOXD3; FOXN3.
NKX2-1 controls expression of FOXP1; FOXP2; FSBP; FSTL1; FZD7; GCAT; GDAP2; GDF3; GFPT2; GJA1; GJC2; GLI1; GMPPB; GNAO1; GOLM2; GPBAR1; GPBP1L1; GPM6A; GPR119; GPR27; GPS2; GRIK5; GRM7; GSK3B; GUCY2F.
NKX2-1 controls expression of H1-0; H3-3B; H4C3; HAUS3; HEBP2; HERC1; HERPUD2; HESX1; HEXIM1; HEXIM2; HHEX; HHIP; HIGD1B; HNRNPA0; HOMER1; HOXA10; HOXA13; HOXA9; HOXB3; HOXB5; HOXB6; HOXC4; HOXC6; HOXD13; HOXD8.
NKX2-1 controls expression of HPCAL1; HPCAL4; HTN1; ICA1; IFT43; IGF2BP3; IGF2R; IL10; IL17F; IL1RAPL1; IL21; ILF3; IMPDH2; IMPG1; ITPKB; ITPR1; JADE2; JARID2; JPH1; KANSL3; KATNB1; KCND1; KCNH2; KCNJ3; KCNK18.
NKX2-1 controls expression of KCNQ5; KCTD15; KLF5; KLF7; KLF8; KLHL11; KTN1; LHX6; LIF; LIN54; LINC00670; LIX1L; LMOD3; LRMDA; LRRFIP2; LRRN2; LRRTM1; LRRTM3; LUC7L3; LZTS2; MAFB; MAGI3; MAML3; MAP2K1; MAP2K5.
NKX2-1 controls expression of MAP4; MARK3; MAZ; MEF2C; MEOX2; MFSD5; MGAT4B; MGAT4C; MGLL; MIR9-1HG; MLEC; MLLT10; MSTN; MTF1; MTHFR; MTRFR; MXI1; MYC; MYL1; MYOCD; MYRF; NABP2; NCAM2; NCDN; NDRG2.
NKX2-1 controls expression of NEO1; NEUROG1; NKX2-2; NLGN2; NOVA1; NPPA; NR0B2; NRG2; NSD1; NTN3; NUAK1; OBI1; ODC1; OGFOD1; OGN; ONECUT2; ORAI3; ORMDL2; OSR1; OTP; OTX1; OTX2; OVOL2; PAQR7; PAQR9.
NKX2-1 controls expression of PAX6; PAX8; PBX3; PCDH17; PCDHAC2; PCDHGC3; PCIF1; PCSK1; PDGFRA; PDHA2; PELI3; PGF; PHKG1; PHYHD1; PICALM; PIK3R3; PIP4K2C; PITPNC1; PKP3; PLAGL2; PLS1; PLXNB1; POFUT1; POGZ; POLA1.
NKX2-1 controls expression of POU2F1; PPARGC1A; PPFIBP1; PPP2R2B; PPP2R5E; PPTC7; PRCC; PRDM8; PRG4; PRKAG1; PRMT6; PRPF38B; PRR14L; PRSS35; PSMD11; PSTPIP1; PTBP2; PTCHD1; PTK7; PTPRO; PTPRT; PURA; PXN; PYM1; RAB18.
NKX2-1 controls expression of RAB1A; RAB27A; RAG2; RBKS; RBM26; RBM3; RBM39; RCOR2; RFX3; RINT1; RIT2; ROR1; RPE65; RPL10L; RPS6KA4; RREB1; RSRC1; RYR1; S100A16; SARM1; SARNP; SATB1; SCARF1; SCRT2; SDF2L1.
NKX2-1 controls expression of SEPTIN9; SERPINB5; SFN; SHANK1; SLC20A1; SLC25A3; SLC25A37; SLC35A2; SLC38A3; SLC39A9; SLC4A2; SLC6A11; SLC6A14; SLC6A7; SMARCA1; SMARCA2; SND1-IT1; SNRPA; SNX6; SOX14; SOX5; SP1; SPEG; SPRY4; SRCIN1.
NKX2-1 controls expression of SRPK2; SSBP3; STC2; STK32C; STRN3; SVBP; SYTL2; TAF15; TCF4; TEAD1; TEC; TECTA; TFDP2; TGFB3; TGIF1; THBS1; TIAL1; TLE3; TMEM175; TMEM187; TNRC6A; TOMM40L; TOR1AIP2; TPM2; TRA2A.
NKX2-1 controls expression of TREX2; TRPM3; TRPV6; TRRAP; TSGA10; TSHZ2; TSPAN13; TUBAL3; TUG1; TWIST1; TXNDC12; UBE2D3; UBE2H; UBXN10; UCK2; UST; VAX1; VIS1; VPS16; VPS37A; WASF2; WBP1; WDR13; WDR3; WDR53.
NKX2-1 controls expression of WNT16; WNT3; WNT7B; WNT8B; ZBTB37; ZDHHC14; ZEB2; ZFYVE27; ZIC1; ZIC4; ZMYND8; ZNF410; ZNF485; ZNF513; ZNF521; ZNF532; ZNF654.
NKX2-1 has its expression controlled by ATF4; ATP12A; CDC5L; CEBPA; DDIT3; ETS2; FOXF2; FOXJ2; FOXO3; FOXO4; GATA4; GTF2A1; GTF2A2; GTF3A; HOXA4; HSF2; IRF1; ITGAL; LEF1; MAF; MAZ; MECOM; MSX1; MTF1; MYOD1.
NKX2-1 has its expression controlled by NR1H3; PAX4; PAX6; POU2F1; PPARA; RFX1; RUNX1; RUNX2; SMAD3; SP1; SRF; TCF3; TEF; TFAP2C; TFAP4; VDR; VSX1; ZEB1.